Compound: Galangin
Species: Homo sapiens
Database: DSigDB
Evidence: PubChem bioassay activity

Targets (8):
- ATAD5 (ATPase family AAA domain containing 5): Potency 12.99 uM
- CYP2D6 (cytochrome P450 family 2 subfamily D member 6 (gene/pseudogene)): Potency 19.9526 uM
- CYP2C19 (cytochrome P450 family 2 subfamily C member 19): Potency 3.9811 uM
- TDP1 (tyrosyl-DNA phosphodiesterase 1): Potency 29.8554 uM
- CFTR (CF transmembrane conductance regulator): IC50_CF 3.27 uM
- CYP3A4 (cytochrome P450 family 3 subfamily A member 4): Potency 15.8489 uM
- CYP1A2 (cytochrome P450 family 1 subfamily A member 2)
- CYP2C9 (cytochrome P450 family 2 subfamily C member 9): Potency 3.1623 uM
